# peptidyl-glutamate ADP-deribosylation (GO:0140291)

Organism: Mus musculus
Source: miEAA, GO Annotations indirect mature

microRNAs (1):
mmu-miR-149-5p
